Organism: Homo sapiens
Source: Harmonizome dataset HMDB Metabolites of Enzymes
Set type: metabolite
Association: protein-metabolite associations by manual literature curation
Measurement: association by literature curation

Genes (34):
APOA1, APOA4, APOA5, APOB, APOC3, APOE, CD36, CEL, CES1, CETP, CPT1A, CPT1B, CPT2, DGAT1, DGAT2, LIPA, LIPC, LIPE, LIPF, LIPG, LPL, MGLL, MOGAT1, MOGAT2, MOGAT3,
MTTP, P4HB, PLB1, PNLIP, PNLIPRP1, PNLIPRP2, PNPLA3, PNPLA4, SLC27A1

Gene set: TG(18:0/20:2n6/22:6(4Z,7Z,10Z,13Z,16Z,19Z))
Link: http://www.hmdb.ca/metabolites/HMDB45152
